P11.pa
Caenorhabditis elegans, Alliance of Genome Resources curated wild-type expression

post-embryonic cell of pedigree P11.pa, only present in male animals.

Identifier: WBbt:0007819
Parent terms: is a male-specific anatomical entity; is a post-embryonic cell

Genes expressed here (2):
- lin-17 (Frizzled-4): (Nematoda Life Stage, in situ reporter) PMID:8804313; (L3 larva Ce, in situ reporter) PMID:19154732
- mab-5 (Homeobox protein mab-5): (Nematoda Life Stage, immunohistochemistry) PMID:8103754
